# TCF25

Organism: Homo sapiens
Source: miEAA, miRTarBase mature

microRNAs (3):
- hsa-miR-877-5p
- hsa-miR-23b-3p
- hsa-miR-23a-3p
